Relations of Homo sapiens FDXR in curated interaction databases, through Pathway Commons

FDXR interacts with A1BG (IntAct/BioGRID) [PMID 28514442, 33961781]; ACSM5 (IntAct/BioGRID) [PMID 28514442, 33961781]; AIFM1 (BioGRID) [PMID 31536960]; ALDH2 (HPRD) [PMID 18319262]; BPNT1 (IntAct/BioGRID) [PMID 28514442, 33961781]; C1QTNF9B (BioGRID) [PMID 33961781]; CFTR (IntAct) [PMID 36012204]; CLPP (BioGRID) [PMID 32628020]; COQ3 (BioGRID) [PMID 33961781]; DCTN1 (IntAct/BioGRID) [PMID 26638075]; ECHDC3 (BioGRID) [PMID 35831314]; EIPR1 (IntAct/BioGRID) [PMID 26186194, 28514442, 33961781]; EMILIN1 (IntAct/BioGRID) [PMID 28514442, 33961781]; ETFB (HPRD) [PMID 18319262]; FDX1 (HPRD) [PMID 1917982]; FH (BioGRID) [PMID 31536960]; FHIT (HPRD) [PMID 18319262, 19004824]; GATC (IntAct/BioGRID) [PMID 28514442, 33961781]; GLMP (IntAct/BioGRID) [PMID 28514442, 33961781]; GNB2 (BioGRID) [PMID 37689310]; GRPEL1 (BioGRID) [PMID 31536960]; GSR (BioGRID) [PMID 26344197]; HAPSTR1 (BioGRID) [PMID 33660365]; HNF4A (BIND) [PMID 14988562]; HSCB (IntAct/BioGRID) [PMID 28380382].
FDXR interacts with HSDL2 (BioGRID) [PMID 31536960]; HSPD1 (HPRD) [PMID 18319262]; HSPE1 (HPRD) [PMID 18319262]; HTRA2 (BioGRID) [PMID 31536960]; INS (BioGRID) [PMID 32457219]; KIF14 (BioGRID) [PMID 31586073]; KLHL10 (IntAct/BioGRID) [PMID 28514442, 33961781]; LMNB2 (BioGRID) [PMID 33961781]; LRP4 (IntAct) [PMID 31585087]; MALSU1 (BioGRID) [PMID 33961781]; MDH2 (HPRD) [PMID 18319262]; MRPL21 (IntAct/BioGRID) [PMID 28514442, 33961781]; MTNR1A (BioGRID) [PMID 26514267]; MYC (BioGRID) [PMID 36424410]; NIPSNAP3A (BioGRID) [PMID 31536960]; NIT1 (IntAct/BioGRID) [PMID 28514442, 33961781]; NPY2R (IntAct/BioGRID) [PMID 28514442, 33961781]; OGT (BioGRID) [PMID 32994395]; OR52R1 (BioGRID) [PMID 33961781]; OTC (IntAct/BioGRID) [PMID 28514442, 33961781]; OXCT1 (BioGRID) [PMID 31536960]; PDHA1 (BioGRID) [PMID 34079125]; PFDN5 (BioGRID) [PMID 33961781]; PLEKHA4 (BioGRID) [PMID 31091453]; POU2F1 (BioGRID/HPRD) [PMID 11096094, 27465491].
FDXR interacts with PRKN (BioGRID) [PMID 35256949, 35509820]; PYROXD1 (BioGRID) [PMID 26344197]; ROBO1 (BioGRID) [PMID 35831314]; S100A2 (BioGRID) [PMID 33961781]; S100B (BioGRID) [PMID 33961781]; SDHAP2 (BioGRID) [PMID 33961781]; SH3BGRL3 (BioGRID) [PMID 31536960]; SMAD4 (BioGRID) [PMID 31932471]; STK24 (BioGRID) [PMID 36736316]; STK26 (BioGRID) [PMID 36736316]; SUCLA2 (BioGRID) [PMID 31536960]; SUCLG1 (BioGRID) [PMID 31536960]; TBC1D22A (IntAct/BioGRID) [PMID 26186194, 28514442, 33961781]; THBS3 (IntAct/BioGRID) [PMID 26186194, 28514442, 33961781]; TIPARP (BioGRID) [PMID 35439318]; TMEM70 (IntAct/BioGRID) [PMID 28514442, 33961781]; TRIM28 (BioGRID) [PMID 29955894]; TRIM67 (BioGRID) [PMID 36215168]; TTC39B (IntAct/BioGRID) [PMID 26186194, 28514442, 33961781]; TUBB4B (BioGRID) [PMID 33961781]; UCHL1 (BioGRID) [PMID 31536960]; UCHL3 (BioGRID) [PMID 30559450]; UQCRFS1 (BioGRID) [PMID 33961781]; WDR5 (BioGRID) [PMID 33022573]; YBEY (IntAct/BioGRID) [PMID 28514442, 33961781].
FDXR interacts with ZNG1A (IntAct/BioGRID) [PMID 26186194, 28514442, 33961781]; ZRANB1 (BioGRID) [PMID 35944360].